Organism: Homo sapiens
Source: Enrichr library Rare Diseases AutoRIF Gene Lists
Set type: genes associated with a disease
Resource: https://amp.pharm.mssm.edu/geneshot/

Genes (238):
ABO, ACE, ACTA2, AFP, AGA, AIDA, AKT1, AMPH, ANG, APC, APCS, ARC, BAD, BCL2L1, BCR, BLM, BOLL, BSG, C2, C3, C5, C6, CAPS, CARS1, CAST,
CBS, CCL11, CCL13, CCL17, CCL18, CCL2, CCL24, CCL3, CCL4, CCL5, CCR2, CCR3, CCR4, CD14, CD19, CD1A, CD1D, CD2, CD27, CD28, CD33, CD34, CD38, CD4, CD40,
CD44, CD5, CD6, CD68, CD69, CD70, CD80, CD86, CFI, CFP, CHI3L1, CHRNA7, CIC, COIL, CRP, CSF3R, CTLA4, CTSK, CXCL1, CXCL10, CXCL11, CXCL12, CXCL13, CXCL2, CXCL5,
CXCL9, CXCR2, CXCR3, CXCR4, DGKH, DLD, DLST, DPT, EPCAM, EPX, F2, FABP4, FABP7, FAS, FASLG, FEV, FOS, FOXP3, GAN, GAPT, GATA3, GEM, GIP, GLA, GLRX,
GLRX2, GZMA, GZMB, HAL, HGF, HLA-A, HLA-B, HLA-C, HLA-DQB1, HLA-DRB1, HLA-DRB3, HMOX1, HNRNPA2B1, HP, ICAM1, ICAM3, IDE, IFNG, IL10, IL13, IL15, IL17A, IL17C, IL17RA, IL18,
IL1RN, IL2, IL27, IL33, IL4, IL5, IL6, ILK, INA, ITGA4, KIT, KL, KY, LEP, LGALS3, LPO, MAF, MAK, MAL, MALL, MGA, MIF, MIP, MKI67, MOK,
MPO, MSC, MTOR, MUC1, MUC5AC, MUC5B, MYB, MYD88, NAGA, NCF1, NCF2, NFATC3, NOS2, NOTO, NRL, NTM, OAT, PAH, PALM, PAM, PCNA, PDCD1, PELO, PEMT, PGF,
PLN, POLE, POLL, POMC, POR, PRKN, PSD, PSMB8, PSMB9, PTGS2, PTPRC, PTS, PVR, RAN, RARA, REL, REN, RHOA, S1PR1, SACS, SARS1, SERPINA5, SLC18A2, SLPI, SMS,
SRC, SRI, STAM, STAT6, STH, TANK, TAP1, TARS1, TBCB, TBX21, TCL1A, TDH, TERT, TF, TGFB1, THY1, TLE5, TLR2, TLR4, TLR6, TLR8, TLR9, TNC, TNF, TOLLIP,
TPO, TRPA1, TRPV1, TSLP, TSPY1, TTL, TUB, TYR, UBC, UCHL1, VCAM1, VCAN, VEGFA

Gene list: Alveolitis extrinsic allergic
